Organism: Saccharomyces cerevisiae S288C
Source: Alliance of Genome Resources disease annotations
Evidence codes: IEA electronic annotation

Associated genes (1):
- SAL1 (Ca(2+)-binding ATP:ADP antiporter SAL1): implicated via orthology, IEA based on SLC25A24 (Hsa)

Disease: Fontaine progeroid syndrome
A progeroid syndrome that is characterized by poor growth, abnormal skeletal features, and distinctive craniofacial features with sagging, thin skin, and decreased subcutaneous fat suggesting an aged appearance that is most pronounced in infancy and improves with time and that has material basis in heterozygous mutation in the SLC25A24 gene on chromosome 1p36.
Identifier: DOID:0051067
Synonyms: Congenital Progeroid Syndrome, Petty Type; CRANIOFACIAL DYSOSTOSIS, HYPERTRICHOSIS, HYPOPLASIA OF LABIA MAJORA, DENTAL AND EYE ANOMALIES, PATENT DUCTUS ARTERIOSUS, AND NORMAL INTELLIGENCE; Craniofacial dysostosis, patent ductus arteriosus, hypertrichosis, hypoplasia of labia majora, dental and eye anomalies; Fontaine Progeroid Syndrome; FPS; GCM syndrome
Parent terms: is a patent ductus arteriosus; is a progeria; is a hypertrichosis; is a Growth Disorders; is a Multiple Abnormalities; is a Craniofacial Abnormalities
